GO term: glutathione-disulfide reductase (NADPH) activity
Species: Sus scrofa
Database: Gene Ontology annotations
Description: Catalysis of the reaction: 2 glutathione + NADP+ = glutathione disulfide + NADPH + H+.
Identifier: GO:0004362
Synonyms: glutathione reductase activity; glutathione-disulfide reductase (NADP) activity; glutathione-disulfide reductase activity; glutathione-disulphide reductase activity
Parent terms: is a glutathione disulfide oxidoreductase activity; is a antioxidant activity; is a oxidoreductase activity, acting on a sulfur group of donors, NAD(P) as acceptor
Aspect: molecular function
Evidence codes: IBA biological aspect of ancestor; IEA electronic annotation

Genes annotated directly (3):
- GSR (glutathione-disulfide reductase): enables, IEA; IBA
- TXNRD1 (thioredoxin reductase 1): enables, IBA
- TXNRD2 (thioredoxin reductase 2): enables, IBA
